CLK1
Homo sapiens, Harmonizome dataset Pathway Commons Protein-Protein Interactions

CDC-like kinase 1. This gene encodes a member of the CDC2-like (or LAMMER) family of dual specificity protein kinases. In the nucleus, the encoded protein phosphorylates serine/arginine-rich proteins involved in pre-mRNA processing, releasing them into the nucleoplasm. The choice of splice sites during pre-mRNA processing may be regulated by the concentration of transacting factors, including serine/arginine rich proteins. Therefore, the encoded protein may play an indirect role in governing splice site selection. Multiple transcript variants encoding different isoforms have been found for this gene. [provided by RefSeq, Jun 2009] (NCBI Entrez Gene Database, 1195)

Link: http://www.ncbi.nlm.nih.gov/gene/1195
Set type: interacting protein
Association: protein-protein associations from low-throughput or high-throughput protein-protein interaction data
Measurement: association by data aggregation

Genes (201):
KIT, CSNK1D, BTK, BRD4, TNFRSF14, FRYL, ALPK3, SPEG, MNAT1, CSNK1G1, ALDOA, ACOX3, SRPK2, DDR1, MAPK3, EIF3J, GOLM1, TUBA1B, TNIK, TTN, SHC1, GRAMD1A, CDK9, CCNH, WEE1,
GSK3B, CAMK2G, SIK2, SRPK1, UBL5, CSNK1A1, GAPVD1, FGFR1, ACTB, GFPT1, SAFB, PTPN18, NTRK1, TYK2, CDK1, GSK3A, SACK1A, CDK13, G3BP1, DCTPP1, TAOK3, MARK1, YWHAG, MAP4K2, PRKCA,
ATP5F1B, EIF2AK1, MBP, CAMK2D, PIAS4, SRSF3, GAK, TMX1, ATAD3B, FYN, ANAPC5, AURKA, HCK, SLK, CSNK1G3, PDPK1, UBC, INPPL1, PRPF4, MARK2, ATP5F1C, LUC7L3, PLK4, ADCK1, CAMK2B,
CDK7, SYK, HIPK1, ATP5F1A, TBK1, AP2A1, TAOK1, PDHA1, CSNK2B, AFF4, CSNK2A1, TNK2, ACVR1, PTK2B, NCK2, NLK, DCK, MAP2K2, MAP3K2, LIMK1, BRD3, ANP32A, JAK2, BAG3, SEC16A,
SRSF6, ANXA2, ISG15, EPHB2, RPS6KA3, DYRK1A, CDK5, EPHB4, CSNK2A2, ARAF, NQO2, PRKDC, MAPK9, PIP4K2C, ACTN4, TEC, SIK3, PRKAA1, MARK3, PRKCB, NEK9, BCLAF1, DOK1, BMP2K, PRMT5,
TGFBR1, DOK2, PRKCQ, PTPN1, CDK2, TESK2, NEK11, SSB, MLLT1, ACVR1B, PAK4, SRC, ABL2, MAP3K3, AURKB, CSNK1E, STK16, LYN, MAP3K11, ADAM28, COQ8A, SRSF1, PTK2, PKMYT1, AP2B1,
MAPK14, ABL1, LSM14A, FER, PRKAB1, CAMKK2, NCOR1, PRKAB2, ANAPC7, RPS6KA2, RPS6KA1, PDE4A, MAPK1, AZI2, BRAF, MELK, MAPK6, DOCK9, HRNR, PPIG, YES1, ULK3, TMEM94, CSK, RIPK2,
TBKBP1, AAK1, AP2M1, MARK4, HNRNPU, ATF2, C2CD5, ACVR2B, HSP90AB1, JAK1, MAP3K4, EIF2AK4, PRKCD, EPHB1, CDK12, PRKD2, PKN1, SRRM2, CAD, BMPR1A, TANK, TNK1, PKN3, LIMK2, MAP4K5,
ADK
